# Norovirus Hu/GII.4/CHDC4108/1987/US full_polyprotein 1..1699

Organism: Homo sapiens
Source: Enrichr library Virus-Host PPI P-HIPSTer 2020
Set type: human proteins that interact, or are predicted to interact, with a virus or viral protein
Resource: http://phipster.org/

Genes (51):
- ABL1 (ABL proto-oncogene 1, non-receptor tyrosine kinase)
- ATM (ATM serine/threonine kinase)
- BAG3 (BAG cochaperone 3)
- BRCA1 (BRCA1 DNA repair associated)
- CALR (calreticulin)
- CBX5 (chromobox 5)
- CD8A (CD8 subunit alpha)
- CDK2 (cyclin dependent kinase 2)
- CSNK2A1 (casein kinase 2 alpha 1)
- CUL3 (cullin 3)
- DIAPH1 (diaphanous related formin 1)
- ENAH (ENAH actin regulator)
- EP300 (EP300 lysine acetyltransferase)
- ESR1 (estrogen receptor 1)
- EVL (Enah/Vasp-like)
- EZR (ezrin)
- F2 (coagulation factor II, thrombin)
- FASLG (Fas ligand)
- FN1 (fibronectin 1)
- GRB2 (growth factor receptor bound protein 2)
- GSK3B (glycogen synthase kinase 3 beta)
- GZMH (granzyme H)
- HSP90AA1 (heat shock protein 90 alpha family class A member 1)
- HSP90AB1 (heat shock protein 90 alpha family class B member 1)
- LILRB1 (leukocyte immunoglobulin like receptor B1)
- NPM1 (nucleophosmin 1)
- PAICS (phosphoribosylaminoimidazole carboxylase and phosphoribosylaminoimidazolesuccinocarboxamide synthase)
- PLEC (plectin)
- SFN (stratifin)
- SQSTM1 (sequestosome 1)
- SRC (SRC proto-oncogene, non-receptor tyrosine kinase)
- SRPK2 (SRSF protein kinase 2)
- STAT1 (signal transducer and activator of transcription 1)
- STAT3 (signal transducer and activator of transcription 3)
- TAP2 (transporter 2, ATP binding cassette subfamily B member)
- TARS1 (threonyl-tRNA synthetase 1)
- TERF1 (telomeric repeat binding factor 1)
- TERF2 (telomeric repeat binding factor 2)
- TP53 (tumor protein p53)
- TRAF2 (TNF receptor associated factor 2)
- TRIB3 (tribbles pseudokinase 3)
- VARS1 (valyl-tRNA synthetase 1)
- VCAM1 (vascular cell adhesion molecule 1)
- VCP (valosin containing protein)
- WASF1 (WASP family member 1)
- YWHAB (tyrosine 3-monooxygenase/tryptophan 5-monooxygenase activation protein beta)
- YWHAE (tyrosine 3-monooxygenase/tryptophan 5-monooxygenase activation protein epsilon)
- YWHAG (tyrosine 3-monooxygenase/tryptophan 5-monooxygenase activation protein gamma)
- YWHAH (tyrosine 3-monooxygenase/tryptophan 5-monooxygenase activation protein eta)
- YWHAQ (tyrosine 3-monooxygenase/tryptophan 5-monooxygenase activation protein theta)
- YWHAZ (tyrosine 3-monooxygenase/tryptophan 5-monooxygenase activation protein zeta)
